Gene list: PMC9414743-NIHMS1797327-supplement-5.xlsx-Hugo Anti PD1 Nonresponder-Hugo antiPD1 Nonresponder Up P 01
Species: Homo sapiens
Database: Enrichr library Rummagene signatures
Study: PMC9414743
Set type: gene sets mined from supplementary tables of open-access papers
Resource: https://rummagene.com/

Labelled up (84):
- H1-0 (H1.0 linker histone)
- MFAP2 (microfibril associated protein 2)
- MMRN1 (multimerin 1)
- GEM (GTP binding protein overexpressed in skeletal muscle)
- ANGPT2 (angiopoietin 2)
- SHISAL1 (shisa like 1)
- HEYL (hes related family bHLH transcription factor with YRPW motif like)
- MEX3B (mex-3 RNA binding family member B)
- AXL (AXL receptor tyrosine kinase)
- CLMP (CXADR like cell adhesion molecule)
- GPC3 (glypican 3)
- HOXA11 (homeobox A11)
- EDIL3 (EGF like and discoidin domains 3)
- TMEM100 (transmembrane protein 100)
- NMU (neuromedin U)
- ADAMTS12 (ADAM metallopeptidase with thrombospondin type 1 motif 12)
- FBN2 (fibrillin 2)
- ITGA5 (integrin subunit alpha 5)
- STC2 (stanniocalcin 2)
- F2RL3 (F2R like thrombin or trypsin receptor 3)
- SH3RF3 (SH3 domain containing ring finger 3)
- CFAP61 (cilia and flagella associated protein 61)
- CILP2 (cartilage intermediate layer protein 2)
- PXDN (peroxidasin)
- CDR2L (cerebellar degeneration related protein 2 like)
- WDR86 (WD repeat domain 86)
- SLC45A1 (solute carrier family 45 member 1)
- HTRA3 (HtrA serine peptidase 3)
- EBF4 (EBF transcription factor 4)
- TAC4 (tachykinin precursor 4)
- GJA5 (gap junction protein alpha 5)
- FOXC2 (forkhead box C2)
- DCSTAMP (dendrocyte expressed seven transmembrane protein)
- DKK3 (dickkopf Wnt signaling pathway inhibitor 3)
- JAM2 (junctional adhesion molecule 2)
- ID1 (inhibitor of DNA binding 1)
- IL10 (interleukin 10)
- F3 (coagulation factor III, tissue factor)
- AJAP1 (adherens junctions associated protein 1)
- FBLN1 (fibulin 1)
- ALDH1L2 (aldehyde dehydrogenase 1 family member L2)
- CRLF1 (cytokine receptor like factor 1)
- PRR5L (proline rich 5 like)
- GPR84 (G protein-coupled receptor 84)
- RASL12 (RAS like family 12)
- FBLN2 (fibulin 2)
- ADGRF5 (adhesion G protein-coupled receptor F5)
- RAB31 (RAB31, member RAS oncogene family)
- SLC16A3 (solute carrier family 16 member 3)
- CCDC74A (coiled-coil domain containing 74A)
- GFPT2 (glutamine--fructose-6-phosphate transaminase 2)
- COLEC12 (collectin subfamily member 12)
- MRC2 (mannose receptor C-type 2)
- LAYN (layilin)
- SCGB3A1 (secretoglobin family 3A member 1)
- PKDCC (protein kinase domain containing, cytoplasmic)
- TSHZ3 (teashirt zinc finger homeobox 3)
- NFIL3 (nuclear factor, interleukin 3 regulated)
- CCN4 (cellular communication network factor 4)
- ANO1 (anoctamin 1)
- GPR150 (G protein-coupled receptor 150)
- CYS1 (cystin 1)
- TMEM204 (transmembrane protein 204)
- KCNE4 (potassium voltage-gated channel subfamily E regulatory subunit 4)
- EGFL6 (EGF like domain multiple 6)
- MXRA8 (matrix remodeling associated 8)
- DNM1 (dynamin 1)
- PAM (peptidylglycine alpha-amidating monooxygenase)
- NXPH3 (neurexophilin 3)
- ITPRIPL1 (ITPRIP like 1)
- IRX1 (iroquois homeobox 1)
- SAMD11 (sterile alpha motif domain containing 11)
- CPE (carboxypeptidase E)
- CCL7 (C-C motif chemokine ligand 7)
- MMP2 (matrix metallopeptidase 2)
- FLT1 (fms related receptor tyrosine kinase 1)
- FABP3 (fatty acid binding protein 3)
- SPAG4 (sperm associated antigen 4)
- CCDC74B (coiled-coil domain containing 74B)
- TRPC6 (transient receptor potential cation channel subfamily C member 6)
- HES7 (hes family bHLH transcription factor 7)
- RASL11B (RAS like family 11 member B)
- PPP1R14A (protein phosphatase 1 regulatory inhibitor subunit 14A)
- ARMH4 (armadillo like helical domain containing 4)
